Organism: Homo sapiens
Source: Harmonizome
Anatomical structure and cell type biomarker annotations from the HuBMAP ASCT+B tables

Brain_CT2_Vsmc 20: ACTA2, TAGLN
Kidney_CT1_Monocyte: C1QA, DCX, HLA-DRA, ITGAX
Brain_CT2_Bgl 51: LAMA2
Placenta_CT1_regulatory T cell: FOXP3
Heart_CT1_macrophage: C1QA, CD14, CD68, FOLR2
Eye_CT1_glial cell: GFAP
Brain_CT2_DLNP 95: FSHR, MYOCD
Heart_CT1_endothelial cell: CDH5, PECAM1, VWF
Pancreas_CT2_Alpha cell: ARX, IRX2, UCHL1
Brain_CT2_Epen 71: DTHD1, SGMS2
Brain_CT2_Epen 65: DTHD1, FGFR3, TNC
Pancreas_CT2_Neutrophil: ELANE, MPO
Brain_CT2_DLNP 96: HMGA2
Brain_CT2_Mmb 325: FSHR
Brain_CT2_Mgl 4: SRGN
Brain_CT2_VendA 18: MECOM, MGP
Heart_CT1_pericyte: ABCC9, KCNJ8, RGS5
Brain_CT2_Epen 68: CAPS, CRIP1
Brain_CT2_Mmb 332: FRMPD2, MYO1B, ONECUT2, SIM1
Brain_CT2_DLNP 86: ADRA1A, PLPP3, PTPRT
Kidney_CT1_Podocyte: CLIC5, NPHS1, NPHS2, NTNG1, PODXL, PTPRQ
Brain_CT2_Mgl 8: CX3CR1
Pancreas_CT2_Delta cell: HHEX, UCHL1
Liver_CT1_NK: CD69, CXCR6, ITGA1, NCAM1, TBX21
Brain_CT2_Mmb 330: NTNG1, PITX2
Brain_CT2_DLNP 85: TACR3
Brain_CT2_Oligo 48: OPALIN
Heart_CT1_fibroblast: DCN, GSN, PDGFRA
Brain_CT2_Epen 74: DTHD1, TTR
Lymph node_CT1_Gamma/Delta T cell: CD3D, ID2, KLRD1

Collection: HuBMAP ASCT+B Annotations
